# molybdenum cofactor cytidylyltransferase activity

Organism: Pseudomonas aeruginosa PAO1
Source: Gene Ontology annotations
Aspect: molecular function
Evidence codes: IBA biological aspect of ancestor

Catalysis of the reaction: Mo-molybdopterin + CTP + H+ = Mo-molybdopterin cytosine dinucleotide + diphosphate.

Genes annotated directly (1):
- PA1090 (hypothetical protein): enables, IBA

Identifier: GO:0061602
Parent terms: is a cytidylyltransferase activity
